# MITF (melanocyte inducing transcription factor)

Organism: Homo sapiens
Source: ChEA3, ARCHS4 co-expression library
Content: the 300 genes whose expression follows the factor's most closely across public RNA-seq samples

Co-expressed genes (300):
MLANA, SLC45A2, PMEL, TYRP1, TRPM1, GPR143, CDK2, DCT, OCA2, FMN1, PHACTR1, CABLES1, GPNMB, BIRC7, GPR161, MMACHC, ASAH1, MIA-RAB4B, SLC24A5, SLC16A6, BACE2, TBC1D16, ATOX1, RAB38, OSTM1,
DAB2, MFSD12, TBC1D7, CD63, TYR, NQO1, TFAP2A, EXOC3, KRTAP19-1, CHCHD6, ANXA5, RAB32, PRKD3, UCN2, ABCB5, ZYG11AP1, AP1S2, CTSA, TRIM63, ZNF106, MYO10, SOX10, GSTP1, HMG20B, ST3GAL6,
CLCN7, ROPN1B, DSTYK, PPARGC1A, MTMR2, TP53TG3GP, ST3GAL4, ROPN1, RHOQ, GMPR, NARS2, CAPN3, STX7, CDH19, LZTS1, TDRD12, HMCN1, PIR, WIPI1, BHLHE41, NPAP1P7, SGCD, RGS20, LHFPL2, CTNNB1,
FAM167B, RGS10, ITPKB, NDUFC2, NAV2, TTYH3, LIMS1, ZFYVE16, SLC1A4, MYO5A, GLMP, PROS1, ETV5, EDNRB, VAT1, PTTG1IP, FTH1, SNAI2, LYST, STK32A, GSTO1, FARP2, CYGB, NT5DC3, ST6GALNAC2,
FRMD3, CD44, NNT, TRAK2, H1-9P, CD68, ALG8, GNG12, TREML1, INPP4B, ALX1, MFAP3L, SDCBP, TIMP2, FGFR3P5, CTTN, UBXN11, ANO6, TUBA8, CYTH3, CYP27A1, ELOVL7, CXCR2P1, GNS, PTCRA,
LGALS3, CAVIN2, MAP3K7CL, UQCR11, BNC2, LY6G6F, AQP10, GAPDHS, AVPI1, ATP6V1C1, PTGS1, ARHGAP18, S100A1, TPCN2, MLIP, RGS18, RUFY1, SORT1, TUBB1, CBX3P7, MELTF, GPR137B, SGK1, SASH1, STOM,
DDX11L9, EPS8, SNX8, SIRPA, CHIAP1, LEPROT, CRTAP, HTR2B, MT-ATP6, CFAP161, SNCA, ITGB3, CMTM5, NPL, FNIP2, SCGB1C2, TRIM51, PGM1, PLOD3, RAP2B, GGTA1P, ACRBP, GP9, SKAP2, AGBL5,
WDFY1, TDRD3, RXRG, PSAP, H2AC6, PARVB, ARMC9, PF4V1, F13A1, CLEC1B, PDE4DIP, DDX11L10, PPFIA1, PPBPP2, PPBP, CABP5, GBA1, GP6, KIAA0930, TNFRSF14, PIP4P2, LAMTOR1, PRKAR1A, BEND2, FBP2P1,
NAT8B, SOAT1, TNS3, MLPH, DDX11L2, NRP2, ALOX12, PMP22, CCN3, NEXN, MMD, DUSP3, PIK3CB, SMIM5, ENDOD1, ARHGAP6, SPCS2, CTSD, CTSL, CTSK, CITED1, GNG11, TMEM140, KIF13A, SCGB1C1,
EMP1, MTATP6P1, TRAPPC3L, PTPRM, ARHGAP31, QPCT, GP1BA, ACP5, PLXNC1, CTSB, FILIP1, HEXB, GPAT4, BEST1, GM2A, MSANTD3, TSPAN33, SH3TC2, MTPN, FRG2DP, P2RX7, NT5C3A, ABL2, ARHGAP10, MPP1,
ACSL3, DAPP1, MLH3, CTDSPL, CAPG, MARCHF2, OSGIN1, PTP4A2P2, NBL1, ARHGEF11, RAB27A, RHOBTB1, SELP, CREG1, IGSF3, CYB5R1, ATL3, LSMEM1, DMAC1, MFSD1, MYZAP, THOC7, HPS5, KIFC3, ZNF185,
MYOM1, ENKUR, GPD2, ATG10, SH3BGRL2, GRAP2, KCTD20, WHAMMP2, SLC6A15, PLA2G7, KIF28P, FAH, FAXDC2, LGALS12, RPL23AP7, PRKAR2B, MMP20, RYBP, SLC18B1, ENTHD1, HEXA, PLA2G12A, TM4SF19, ADAM10, BCAP29
